Organism: Gallus gallus
Source: Gene Ontology annotations
Aspect: molecular function
Evidence codes: IBA biological aspect of ancestor; IEA electronic annotation

Genes annotated directly (1):
- A0A8V0YWF9: enables, IBA; IEA

GO term: iron chaperone activity
Directly binding to and delivering iron ions to a target protein.
Identifier: GO:0034986
Synonyms: iron carrier activity
Parent terms: is a metallochaperone activity
